nucleobase transmembrane transporter activity
Mus musculus, Gene Ontology annotations

Enables the transfer of a nucleobase, any nitrogenous base that is a constituent of a nucleoside, nucleotide, or nucleic acidfrom one side of a membrane to the other.

Identifier: GO:0015205
Parent terms: is a transmembrane transporter activity
Child terms with annotated genes: purine nucleobase transmembrane transporter activity (9); pyrimidine nucleobase transmembrane transporter activity (8); nucleobase:monoatomic cation symporter activity (5)
Aspect: molecular function
Evidence codes: IEA electronic annotation; ISO sequence orthology; ISS sequence or structural similarity

Genes annotated directly (2):
- Slc29a2 (solute carrier family 29 (nucleoside transporters), member 2): enables, ISS; ISO; IEA
- Slc29a3 (solute carrier family 29 (nucleoside transporters), member 3): enables, ISS; IEA; ISO

Further genes annotated to more specific terms (7):
- Aqp9 (aquaporin 9)
- Slc28a1 (solute carrier family 28 (sodium-coupled nucleoside transporter), member 1)
- Slc28a2 (solute carrier family 28 (sodium-coupled nucleoside transporter), member 2)
- Slc28a2b (solute carrier family 28 member 2b)
- Slc28a3 (solute carrier family 28 (sodium-coupled nucleoside transporter), member 3)
- Slc29a1 (solute carrier family 29 (nucleoside transporters), member 1)
- Slc43a3 (solute carrier family 43, member 3)
